ACVR1B (Homo sapiens): relations recorded in MSigDB transcription factor motif sets

ACVR1B has its expression controlled by FOXO4; HNF1A; LEF1; TCF3; ZHX2.